Organism: Homo sapiens
Source: Harmonizome dataset GeneRIF Biological Term Annotations
Set type: biological term
Association: gene-biological term associations from literature-supported statements describing functions of genes
Measurement: association by literature curation

Genes (14):
MAVS, CYP2C19, FPR2, FOXO1, PIK3CB, ANXA1, S100A4, TYMS, KLF4, SLC2A1, IL17A, SCN5A, DUT, DHX58

Gene set: sugget
